Organism: Homo sapiens
Source: MSigDB 2026.2.Hs, GO biological process

Members (14):
SIRPA, IL10, ROCK2, CAV1, TSPO, KHSRP, ZC3H12A, ATP2B4, SIGMAR1, MIR92A1, PTGIS, OPRM1, GLA, MIR199A1

Gene set: GOBP_NEGATIVE_REGULATION_OF_NITRIC_OXIDE_BIOSYNTHETIC_PROCESS
negative regulation of nitric oxide biosynthetic process
Exact source: GO:0045019
